# mechanoreceptor differentiation

Organism: Macaca mulatta
Source: Gene Ontology annotations
Aspect: biological process
Evidence codes: IBA biological aspect of ancestor

The process in which a relatively unspecialized cell acquires specialized features of a mechanoreceptor, a cell specialized to transduce mechanical stimuli and relay that information centrally in the nervous system.

Genes annotated directly (3):
- NTRK3 (neurotrophic receptor tyrosine kinase 3): involved in, IBA
- NTRK1 (neurotrophic receptor tyrosine kinase 1): involved in, IBA
- NTRK2 (neurotrophic receptor tyrosine kinase 2): involved in, IBA

Further genes annotated to more specific terms (21):
- SOD1 (superoxide dismutase 1)
- MYO3B (myosin IIIB)
- TPRN (taperin)
- GABRB2 (gamma-aminobutyric acid type A receptor subunit beta2)
- PAFAH1B1 (platelet activating factor acetylhydrolase 1b regulatory subunit 1)
- SLC4A7 (solute carrier family 4 member 7)
- TSKU (tsukushi, small leucine rich proteoglycan)
- TMEM132E (transmembrane protein 132E)
- WHRN (whirlin)
- MYO6 (myosin VI)
- GABRB3 (gamma-aminobutyric acid type A receptor subunit beta3)
- GRXCR1 (glutaredoxin and cysteine rich domain containing 1)
- USH1C (USH1 protein network component harmonin)
- ATP8B1 (ATPase phospholipid transporting 8B1)
- CLRN2 (clarin 2)
- PLS1 (plastin 1)
- IFT88 (intraflagellar transport 88)
- GABRA5 (gamma-aminobutyric acid type A receptor subunit alpha5)
- KCNQ1 (potassium voltage-gated channel subfamily Q member 1)
- JAG2 (jagged canonical Notch ligand 2)
- USH2A (usherin)

Identifier: GO:0042490
Parent terms: is a neuron differentiation
Child terms with annotated genes: neuromast hair cell differentiation (1); inner ear receptor cell differentiation (20)
